integrin-mediated signaling pathway
Homo sapiens, Harmonizome dataset GO Biological Process Annotations 2015

A series of molecular signals initiated by the binding of extracellular ligand to an integrin on the surface of a target cell, and ending with regulation of a downstream cellular process, e.g. transcription. (Gene Ontology, GO_0007229)

Link: http://amigo.geneontology.org/amigo/term/GO:0007229
Set type: biological process

Genes (78):
TYROBP FGR FUT8 LAT ADAMTS13 ITGB1 GAB2 ITGAX ITGA10 ITGA5 SEMA7A ITGA6 ILK FERMT3 ITGB7 ITGA1 LAMA5 CUL3 FERMT2 PTPN11 PRKD1 PLEK ITGB6 ITGA4 PTK2
PLP1 ITGB3 FCER1G MADCAM1 CCN2 ZYX HCK SYK CCM2 ITGA9 ADAMTS1 COL3A1 CD47 ITGAD ADAM15 ITGAV COL16A1 ITGB1BP1 RCC2 SRC DOCK1 ITGA2B ITGB4 MYH9 VAV1
ERBIN MPIG6B NEDD9 PXN ITGA8 TSPAN32 ADAM10 ITGAL ITGA7 VAV3 APOA1 ITGA2 ANGPTL3 DST ITGB8 PTK2B ITGA11 ITGAE TEC DAB2 ITGB5 ITGA3 ADAM11 CEACAM1 ITGB2
ADAM9 ITGAM BCAR1
